Transcription factor: Rorc (RAR-related orphan receptor gamma) (part 1 of 2)
Species: Mus musculus
Database: UniBind robust binding sites
Method: ChIP-seq peaks with a well-placed motif match, within 1000 bases of a transcription start site; from most of the collection's experiments

Genes with a site, most supported first (3037):
Ivns1abp, ENSMUSG00000100954, Gm47710, Socs2, 5730420D15Rik, Cdkl3, Prr29, ENSMUSG00000113909, Gm5464, Dgat1, Il2rb, Gm49475, Bicdl2, Spsb3, Nubp2, Ndufv3, Slc15a3, ENSMUSG00000118027, Oga, ENSMUSG00000085015, Gm14426, Cetn4, Gm26872, Mir129-1, Il23r,
Bmal1, Gm45267, Leo1, Stat4, Gm37152, Gm19582, Hsd17b7, 3110045C21Rik, Ahctf1, Gm38293, Fbxo30, ENSMUSG00000097007, Stx11, Agpat3, Gm47992, Cirbp, Abhd17a, Gm29093, Bpifc, Rlig1, Selenom, Rufy1, Spem3, Ankrd40, Helz,
ENSMUSG00000059706, Sphk1, Atad2b, Gm24922, Zfp410, Gm47484, Gm15996, Nedd9, ENSMUSG00000114585, Idnk, Gm48295, ENSMUSG00000021557, ENSMUSG00000112964, ENSMUSG00000114554, Arsb, Gm47210, Ankrd55, Nr1d2, Homez, Tg, Sla, Prr13, ENSMUSG00000087384, Senp2, Tnk2,
Gm45029, Gm2349, Ticam1, Strn, Crem, Csnk1g3, Ldlrad4, A930007I19Rik, ENSMUSG00000081619, Rexo4, Gm13442, Dhrs9, Harbi1, Atg13, Cds2, Sdcbp2, Asxl1, 2500004C02Rik, ENSMUSG00000092849, Rgs19, Zbtb7b, S100a3, ENSMUSG00000088016, Atp6v0d2, Zfp292,
Ndufs5, Cnksr1, Fam133b, Gm43017, Clock, Gm7467, Thap6, Pomp, Lncpint, Lrrc61, ENSMUSG00000089209, Il17re, Gpr19, 2810454H06Rik, ENSMUSG00000107839, Fbxo27, Usf2, ENSMUSG00000097750, Dbp, 4833412C05Rik, Fam169b, ENSMUSG00000086628, Rhog, Gm44652, Armc5,
Zfp696, Wwox, Piezo1, 4930546K05Rik, Zc3h12c, Pdcd7, Hccs, Lactb2, Il17a, Il17f, Tsga10, Il1r1, ENSMUSG00000104497, Ugt1a6a, Lrrfip1, Actr3, Gm37772, Ikbke, Nucks1, Gm37552, Arpc5, Rgl1, Lamc2, Adcy10, Gm7626,
Pfdn2, Nit1, Pigm, Ifi203, Or10aa1, Gm37306, ENSMUSG00000111165, Gm33056, Rpf2, 1700027J07Rik, Ascc3, Adarb1, Itgb2, Trappc10, Ndufs7, Adamtsl5, Gadd45b, Cactin, Tcp11l2, ENSMUSG00000054027, Cradd, Ddit3, ENSMUSG00000092384, LOC139637967, Mars1,
Ikzf4, Mtif2, Ifi47, ENSMUSG00000082116, Or2y1f, Ube2b, Gm12204, Il5, Slc36a1, Cops3, Akap10, Trim16, Aloxe3, Atp1b2, Nlrp1b, Ksr1, Rnft1, Msi2, C030037D09Rik, Nme2, ENSMUSG00000085586, ENSMUSG00000093004, Cwc25, Nr1d1, Acly,
Limd2, ENSMUSG00000075480, Gna13, Gm11696, Kctd2, Atp5pd, Slc25a19, Ubald2, Prpsap1, Mycn, Gm17915, ENSMUSG00000113745, Cbll1, Dus4l, Cog5, ENSMUSG00000112412, Psma6, Klhdc2, Cdkl1, ENSMUSG00000020992, Actr10, Dcaf4, Rbm25, Snw1, Kcnk10,
Gm36756, Golga5, Gm16084, Gm15208, Ccnk, Setd3, Pitrm1, H3c10, H2ac14-ps, H2bc14, H4c12, Gm11292, H4c9, H2ac11, ENSMUSG00000105433, H4c8, Gm11335, H2bc3, H2ac5-ps, H4c1, H3c1, Dusp22, Prpf4b, ENSMUSG00000113170, ENSMUSG00000113399,
Gm47587, ENSMUSG00000089854, ENSMUSG00000113459, Ercc6l2, Cast, Mir9-2, ENSMUSG00000102969, Pik3r1, Kif2a, 3830408C21Rik, Kctd6, Dph3, Oxnad1, Timm23, Parg, Gm48917, Ktn1, Zfp219, Gm49086, Gm49256, Phf11b, Ebpl, ENSMUSG00000102151, ENSMUSG00000114446, Lcp1,
Kbtbd7, Ipo5, Fbxo4, Dap, Gm49215, ENSMUSG00000115715, Gm34529, Myc, ENSMUSG00000098308, 4933427E11Rik, Jrk, Xpnpep3, St13, Slc38a1, Rapgef3, Rnd1, Zfp385a, Hmox2, Hic2, Gm49573, ENSMUSG00000087556, Map3k13, 1300002E11Rik, Lpp, Hcls1,
Lrrc58, Gm29686, Cmss1, Or5k8, D16Ertd472e, Usp16, Runx1, 1600002D24Rik, Snx9, Ccr6, Tcte2, Gm49936, 9330136K24Rik, Elob, Rnps1, D330041H03Rik, Telo2, Dusp1, Bnip1, Cdkn1a, ENSMUSG00000117050, Pim1, Gm26885, Rnf8, ENSMUSG00000098374,
Cbs, Zfp870, Marchf2, Brd2, Gm50336, 1110038B12Rik, Gm25744, Lta, Mir6974, H2-D1, Mir1894, Cenpq, Mmut, Satb1, Yju2, Gm16712, Fem1a, Tnfsf14, Spdyaos, Rhoq, Calm2, Mtpap, Gm34804, Rmc1, Ino80c,
Ammecr1l, Wdr36, Kdm3b, Synpo, Rps14, Camk2a, Mbd2, BC031181, Gm50313, Rela, Gm37376, Malat1, Slc25a45, Snx15, Arl2, Slc22a8, Incenp, ENSMUSG00000118100, Gm50324, Or4d6, Zfp91, Lpxn, Gm44505, ENSMUSG00000118047, Tjp2,
Sgms1, Hif1an, Gm50394, Emx2os, Nebl, Zmynd19, Gm24875, Tor4a, Ndor1, Tmem203, Fut7, Abl1, Rabepk, ENSMUSG00000108210, Rbm43, Rbms1, Gm13618, Ppig, Alkbh3os1, Knl1, Vps18, AV039307, Ttbk2, Mapda, Lcmt2,
ENSMUSG00000089480, Morrbid, Gm29010, Gm14029, Macrod2, Cst3, Srxn1, Dlgap4, Gm14169, Gm14221, Eya2, ENSMUSG00000093063, Gm11476, Ube2v1, Adnp, Cass4, Exosc9, Bbs12, ENSMUSG00000106441, Gm38326, Pbxip1, Mcl1, Anp32e, Sf3b4, ENSMUSG00000097204,
ENSMUSG00000084760, Lrif1, Usp53, Camk2d, Gm43011, Eif4e, Mir1956, Rps20, Gm24016, Mdn1, ENSMUSG00000081592, Stoml2, Slc25a51, Mup6, 4933424M12Rik, Faah, Or13p10, Slc2a1, Stk40, Yars1, S100pbp, Sytl1, Disp3, Dffa, Pik3cd,
Tnfrsf25, Gm43215, 1700096K18Rik, Nicol1, Jakmip1, Med28, Gm43717, ENSMUSG00000105826, Pigg, Gm43081, Usp30, Trpv4, ENSMUSG00000096243, Gm14508, Rabgef1, Tmem248, Gm6598, Polr2j, Zkscan1, ENSMUSG00000106127, Card11, Rac1, Bhlha15, Pan3, Gm15409,
ENSMUSG00000108207, ENSMUSG00000107387, Pon2, Slc25a13, Malsu1, Rmnd5a, ENSMUSG00000108780, Gm44012, ENSMUSG00000108574, Tmf1, ENSMUSG00000107458, Atg7, H1f8, Pex5, Klre1, Magohb, Gm44958, Etv6, Gm31108, Napa, Six5, Meiosin, Ercc1, Trappc6a, Bloc1s3,
Kcnn4, Cyp2s1, Gm46015, Sertad3, Zfp36, Lin37, Uba2, E130304I02Rik, Gm45078, Sphk2, Rpl18, ENSMUSG00000003271, ENSMUSG00000109602, Gm14377, Gas2, Isg20, Gm44851, Ctsc, Gm15416, Gm44633, Thap12, ENSMUSG00000086477, Pgap2, Nup98, Rpl27a,
Snora3, ENSMUSG00000084964, Uros, Bccip, Zfp511, Tubgcp2, Or13a19, Or12j3, Tspan4, Gm7461, Gm6410, Golga7, Gm45412, ENSMUSG00000110148, ENSMUSG00000110015, Gm8291, Pcm1, Ankle1, Slc35e1, ENSMUSG00000097000, Gm45640, Herpud1, Gm15890, Cenpt, Wwp2,
Mlkl, Klhl36, ENSMUSG00000104484, Fbxo31, Mmp10, Ilf3, Siae, Spa17, Usp2, Ift46, Gm47175, ENSMUSG00000095738, Gm47789, Fbxo9, Cilk1, ENSMUSG00000100522, Rad54l2, Manf, ENSMUSG00000090207, Tusc2, Map4, Cmtm6, Csrnp1, ENSMUSG00000111639, Mir361,
Tcea1, Rb1cc1, ENSMUSG00000090031, Arfgef1, Gm38319, Tmem70, Ly96, Prim2, 1700001G17Rik, ENSMUSG00000101223, Fam168b, Actr1b, Tmem131, Mgat4a, Rev1, Cnot11, ENSMUSG00000102676, AI597479, Tgfbrap1, ENSMUSG00000099576, ENSMUSG00000090243, Ercc5, Nab1, Mfsd6, Ccdc150,
Maip1, Tyw5, Aox1, Cflar, Mpp4, Bmpr2, Gm37977, Wdr12, Acadl, ENSMUSG00000093155, Rnf25, Stk36, Ttll4, Dnajb2, Ptprn, Farsb, Acsl3, Utp14b, Wdfy1, Dock10, Gm29519, Trip12, Fbxo36, Cab39, Itm2c,
Gm28884, Gm28100, Psmd1, Atg16l1, Usp40, Gm15371, Glrp1, Gm38130, Arl4c, 1700067G17Rik, Sh3bp4, Per2, Dtymk, Bcl2, Nifk, Ddx18, Slc35f5, Tmem163, Lct, Il24, Rassf5, Srgap2, Fam72a, Slc41a1, Rab29,
Elk4, Mdm4, Gm29257, Ppp1r15b, Gm26616, Atp2b4, Ddx59, 9230116N13Rik, Dennd1b, Gm37045, Ptgs2, Ptgs2os, Gm29188, Swt1, Trmt1l, Colgalt2, Smg7, Rgs8, Ier5, Acbd6, Abl2, Ralgps2, ENSMUSG00000101905, Rabgap1l, Rc3h1,
Prdx6, Suco, Prrc2c, Nme7, Blzf1, Gm26685, 1700029M03Rik, Uck2, ENSMUSG00000102909, Uap1, Gm37748, Dusp12, Gm26620, Fcrlb, Cfap126, Mpz, Sdhc, B4galt3, Dcaf8, Tagln2, Dusp23, Apcs, Ifi209, Ifi211, Kmo,
Zbtb18, Gm26801, Cox20, ENSMUSG00000086350, Drc8, H3f3a, H3f3aos, Cnih4, Wdr26, Degs1, Fbxo28, Mia3, Gm38332, Rab3gap2, Eprs1, ENSMUSG00000097261, Rrp15, ENSMUSG00000097784, D730003I15Rik, Rcor3, ENSMUSG00000094131, Utp25, Gm32250, Mtrf1l, Gm24726,
4930598N05Rik, Ltv1, Aig1, Txlnb, Gm20655, Perp, Tnfaip3, Gm48546, Bclaf1, ENSMUSG00000069713, Mtfr2, Gm48189, Gm33728, ENSMUSG00000097107, ENSMUSG00000097705, Tbpl1, LOC139637970, Rps12, Gm23130, Gm47834, Ncoa7, Tspyl4, Gm26564, Marcks, ENSMUSG00000097742,
Fyn, Rev3l, Traf3ip2os1, Slc60a2b, ENSMUSG00000097890, Mfsd4b3-ps, Gm31992, Smpd2, Ppil6, Foxo3, Snx3, Gm48671, Qrsl1, Rtn4ip1, Prdm1, Serinc1, Micu1, Ddit4, Spock2, Psap, Gm48086, Fam241b, Vps26a, Rufy2, 1110002J07Rik,
Gm26576, Jmjd1c, Gm32255, Ado, ENSMUSG00000112619, Cabcoco1, Cisd1, Lss, Pdxk, Hacl2, Rnf126, Arhgap45, Sbno2, Cbarp, Atp5f1d, Midn, Tcf3, Csnk1g2, Ap3d1, Sppl2b, ENSMUSG00000083808, Sgta, Zbtb7a, ENSMUSG00000090230, Fzr1,
Gm16104, Sirt6, Gm4924, Uqcc6, Glt8d2, Txnrd1, Gm38560, Nopchap1, Washc4, Fhl4, Tmem263, ENSMUSG00000112326, 1810014B01Rik, Slc17a8, Bltp3b, Slc25a3, Gm32468, Mir7688, Nr2c1, Gm33377, Eea1, Gm6859, Gm48851, ENSMUSG00000111968, ENSMUSG00000096357,
ENSMUSG00000112711, Gm33677, Cand1, Tmbim4, Lemd3, Gm35696, Kics2, Slc16a7, Mettl1, Eef1akmt3, Marchf9, ENSMUSG00000098057, Stat2, Pan2, Smarcc2, Mir8105, Myl6b, Pym1, Bloc1s1, Tespa1, Rnf185, 8430429K09Rik, Morc2a, Tug1, Mtfp1,
Osm, Zmat5, Uqcr10, Znrf3, Xbp1, Polm, Ddx56, Ccm2, ENSMUSG00000084231, Hus1, Upp1, Gm11998, Sec61g, Ppp3r1, C1d, Actr2, Sertad2, Aftph, Peli1, Wdpcp, Mdh1, Gm20456, Rel, Rtn4, Asb3,
Erlec1, Nsg2, Lcp2, Gm12124, Rars1, Nudcd2, Ublcp1, Havcr2, Dppa1, Timd2, Gfpt2, Mapk9, Mrnip, Sqstm1, Maml1, Canx, Hnrnph1, Grm6, Clk4, Msantd5l, N4bp3, D930048N14Rik, Trappc2b, Ppp2ca, ENSMUSG00000093006,
Vdac1, Irf1, Tnip1, Ccdc69, Gm2a, Mir7652, Cnot8, Zfp672, ENSMUSG00000087347, H2bc27, Iba57, Mrpl55, 2610507I01Rik, Med9, Med9os, 4930412M03Rik, Flii, Top3a, Smcr8, Tmem11, Tnfrsf13b, Gm45605, Sack1g, Specc1, Trpv2,
Fbxw10, Mir744, Pfas, Ctc1, Borcs6, ENSMUSG00000072809, Cd68, Polr2a, Plscr3, Ctdnep1, Elp5, ENSMUSG00000105100, Dvl2, Acadvl, Gm21988, Rnasek, Pelp1, Mink1, Gm12319, Zfp3, Rabep1, Rpain, Nup88, C1qbp, Pimreg,
Xaf1, Aspa, Mettl16, Sgsm2, Mir132, Mir212, Rilp, Myo1c, Ywhae, Gosr1, Blmh, Gm22772, Gm10392, Myo18a, Eral1, Nek8, Tlcd1, Supt6, Sdf2, Unc119, Ift20, Tnfaip1, Wsb1, Nf1, ENSMUSG00000070354,
Evi2a, Mir193a, Utp6, Suz12, Zfp207, C030013C21Rik, Cct6b, Zfp830, Rffl, Slfn10, Slfn3, AA465934, Heatr6, Synrg, Dusp14, Mrm1, Znhit3, ENSMUSG00000069785, Gm26439, Trim37, Gm11491, Mtmr4, Dynll2, Utp18, Mbtd1,
Spag9, Xylt2, Gm11542, Zfp652, Phospho1, ENSMUSG00000085578, 4833417C18Rik, Snf8, Atp5mc1, Nfe2l1, Cisd3, Pcgf2, Psmb3, Snora21, Rpl23, Lasp1, Ppp1r1b, Gm25106, Zpbp2, Msl1, Rara, Ccr7, Smarce1, Nkiras2, Stat5a,
Coasy, Becn1, ENSMUSG00000064702, Mpp3, Gm11627, Kansl1, Itgb3, Ddx42, Ccdc47, Smarcd2, Pecam1, Milr1, Kpna2, Gm11714, Psmd12, ENSMUSG00000099630, Amz2, Gm15642, Arsg, Slc16a6, Cd300lb, Gga3, Mrps7, Mif4gd, Tsen54,
Caskin2, H3f3b, Unk, Mfsd11, Srsf2, Septin9, Tmc6, Tmc8, Birc5, Dnah17, Cyth1, Tepsin, Ndufaf8, Actg1, ENSMUSG00000093264, Mir6935, Mcrip1, Mafg, Fasn, Foxk2, Wdr45b, Fn3krp, Asxl2, 1110002L01Rik, Cenpo,
Ptrhd1, Ncoa1, Ubxn2a, Nol10, ENSMUSG00000114024, ENSMUSG00000113093, Rrm2, Gm25913, Prkar2b, Polr1f, Ahr, Gm48236, Bzw2, Ankmy2, Arhgap5, ENSMUSG00000064489, ENSMUSG00000064663, Gm10465, Ralgapa1, ENSMUSG00000046747, ENSMUSG00000092949, Foxa1, Nemf, Gm18113, ENSMUSG00000052673,
Atl1, Map4k5, Gm48847, Frmd6, ENSMUSG00000113900, Psma3, Gm39473, Mthfd1, Gm47525, Zbtb1, Zbtb25, Fntb, Rdh12, Pcnx1, Gm3791, Acot2, Mideas, Rnf113a2, Dlst, Acyp1, Gtf2a1, Foxn3, Gm26839, 1700064M15Rik, Gpr68,
Ccdc88c, Glrx5, ENSMUSG00000091762, Begain, Wdr20, Mok, 4921507G05Rik, Zfp839, Coa8, Bag5, Klc1, Adss1, Gpr132, Btbd6, Crip1, Ighv2-2, Ighv9-4, Ighv1-47, Esyt2, Gm48079, ENSMUSG00000053499, Gm35413, Gm47507, Pfkp, Gm48888,
Gng4, Tbce, Gm48017, Ggps1, Arid4b, Sugct, Mplkip, Trgc1, Gm18131, Elmo1, H2bc12, H2ac12, Abt1, H3c6, H2bc8, H2ac8, BC005537, Nqo2, Tubb2a, Nrn1, ENSMUSG00000114329, Gm47711, Gm46411, Rreb1, Gm48056,
Smim13, Gm48571, Tmem170b, Ranbp9, Mcur1, Mylip, Nup153, Nhlrc1, Zfp169, ENSMUSG00000053181, Ninj1, Card19, Susd3, Fgd3, Cks2, Secisbp2, Sema4d, Nfil3, 4833439L19Rik, Cltb, Faf2, B230219D22Rik, Hnrnpa0, Ubqln1, Naa35,
Tut7, ENSMUSG00000114354, Ctla2b, Gm49392, Ctla2a, Gm49391, Gm47584, Gm47586, Zfp367, ENSMUSG00000110393, Rsl1, Zfp729a, ENSMUSG00000114923, Zfp493, Tent4a, Exoc3, Zfp825, Gm49763, Gm47467, Gm47469, Slf1, 2210408I21Rik, Arb2a, 9330111N05Rik, Gm4211,
Lysmd3, Cetn3, ENSMUSG00000097793, Zcchc9, Fam151b, A630019I02Rik, Ap3b1, Gm9776, F2r, Polk, Cert1, Gm48133, Hmgcr, Gm48579, Tnpo1, Mast4, ENSMUSG00000047643, Erbin, Gm47851, Ppwd1, Cenpk, ENSMUSG00000042590, Smim15, Depdc1b, ENSMUSG00000090358,
Pde4d, Mir1904, Gm15288, Gm48876, Ccno, A430090L17Rik, Mocs2, Gm47776, Gm48300, Nim1k, ENSMUSG00000114369, Pxk, Cep15, Gm49355, Il3ra, Slc4a7, Top2b, Gm48321, Gm6773, Anxa7, Sec24c, Chchd1, ENSMUSG00000097577, Ap3m1, Adk,
Vdac2, Comtd1, A430057M04Rik, Gm26660, Zmiz1, Gm47920, Appl1, Dcp1a, Rft1, Pbrm1, Gnl3, Nt5dc2, Dnah1, Gm49217, Ankrd28, Ncoa4, Mapk8, Glud1, Shld2, Gm49024, Ccser2, Prxl2a, Gm49180, Psmc6, ENSMUSG00000115410,
Gm49310, Gm6498, Tmem260, Ap5m1, Exoc5, Tep1, Gm26782, Pip4p1, Gm49342, Pnp, Chd8, Gm43766, Tox4, Rab2b, Sall2, Gm30214, Traj39, Traj1, ENSMUSG00000076928, Oxa1l, Mrpl52, Cdh24, Gm17606, Emc9, Tinf2,
Gm49067, Gzmb, Xpo4, ENSMUSG00000090881, Phf11a, Spata13, Spryd7, Dleu2, ENSMUSG00000097997, ENSMUSG00000098626, Ints6, Defb42, Mir124a-1, ENSMUSG00000114618, ENSMUSG00000114621, Egr3, Polr3d, Mir320, Nudt18, Dmtn, Rcbtb2, Med4, ENSMUSG00000089733, Cog3, Gtf2f2,
Gpalpp1, Nufip1, ENSMUSG00000115450, Wbp4, Elf1, ENSMUSG00000114980, Dock9, Gpr183, ENSMUSG00000087221, Nup155, Nipbl, Il7r, Brix1, Rad1, Tars1, Sub1, Mtmr12, Gm48956, Retreg1, Marchf6, Rnf19a, Zfp706, Gm26766, Ncald, Gm35019,
Rrm2b, ENSMUSG00000115249, Ubr5, Gm49312, 2310043O21Rik, Slc25a32, Dcaf13, Ext1, Zhx2, Zhx1, Gm29394, Fam91a1, Ndufb9, Tatdn1, Washc5, Nsmce2, Gm36677, Trib1, Gm19510, Gm37947, Efr3a, Kcnq3, Gm27242, ENSMUSG00000116289, Chrac1,
Ago2, Ptk2, Gm49066, Dennd3, Them6, Gm37042, Puf60, Plec, ENSMUSG00000115946, Smpd5, Kifc2, Zftraf1, Gpt, Lrrc14, Recql4, Rpl8, Zfp647, Apol7e, Kctd17, Gm36738, Cyth4, ENSMUSG00000097085, Micall1, Maff, Tmem184b,
Ddx17, Enthd1, Sack1f, Poldip3, Rnu12, Tspo, Ttll12, Ttc38, Gramd4, Tbc1d22a, Selenoo, Tubgcp6, Dennd6b, Ncaph2, Lmf2, Sco2, Twf1, Gm49173, Pfkm, Senp1, ENSMUSG00000097150, Wnt10b, 4930578M01Rik, Cers5, Atf1,
Dazap2, ENSMUSG00000097093, Cela1, Nr4a1, Atg101, Krt6b, Rarg, Aaas, Gm36246, ENSMUSG00000052414, Atf7, Atp5mc2, Mir688, Cbx5, Hnrnpa1, Zfp263, Nlrc3, Tfap4, Pam16, Ubald1, Anks3, Dnaaf8, Socs1, A930007A09Rik, Gm15868,
Cep20, Sdf2l1, Ube2l3, Thap7, Gm49785, Ranbp1, Trmt2a, Cdc45, Ufd1, Tra2b, Eif4a2, Gm31814, Mir28a, Ccdc50, 4632428C04Rik, Lsg1, ENSMUSG00000116946, Pigx, Cep19, Nrros, Slc49a4, Hspbap1, Parp14, Parp9, Dtx3l,
Wdr5b, Fam162a, Mix23, Fbxo40, Tmem39a, Tigit, Gm49735, Ccdc191, Qtrt2, Naa50, Atp6v1a, Cd200r1, Atg3, Slc35a5, Btla, Abhd10, Cd47, ENSMUSG00000087066, Cblb, Nxpe3, Cep97, Trmt10c, Cldnd1, Nsun3, Gm25986
